# Elevated expression in LAMP5-LHX6 and Chandelier (brain cell type)

Organism: Homo sapiens
Source: Human Protein Atlas

Genes (127):
- GRIN3A (glutamate ionotropic receptor NMDA type subunit 3A): (cell type enhanced, 410.7 nCPM)
- SLC7A3 (solute carrier family 7 member 3): (cell type enhanced, 10.4 nCPM)
- GABRD (gamma-aminobutyric acid type A receptor subunit delta): (cell type enhanced, 138.2 nCPM)
- TPBGL (trophoblast glycoprotein like): (cell type enhanced, 5.4 nCPM)
- AARD (alanine and arginine rich domain containing protein): (cell type enhanced, 15.0 nCPM)
- IGF1 (insulin like growth factor 1): (group enriched, 175.2 nCPM)
- TMEM233 (transmembrane protein 233): (cell type enhanced, 44.6 nCPM)
- DRD5 (dopamine receptor D5): (cell type enhanced, 8.1 nCPM)
- B3GALT2 (beta-1,3-galactosyltransferase 2): (cell type enhanced, 114.7 nCPM)
- FXYD6 (FXYD domain containing ion transport regulator 6): (cell type enhanced, 8.7 nCPM)
- PTCHD4 (patched domain containing 4): (cell type enhanced, 1007.7 nCPM)
- NOG (noggin): (cell type enhanced, 15.2 nCPM)
- CA13 (carbonic anhydrase 13): (cell type enhanced, 129.8 nCPM)
- PCP4L1 (Purkinje cell protein 4 like 1): (group enriched, 72.4 nCPM)
- KCNC2 (potassium voltage-gated channel subfamily C member 2): (cell type enhanced, 2159.6 nCPM)
- ZNF804B (zinc finger protein 804B): (cell type enhanced, 1366.3 nCPM)
- TACR1 (tachykinin receptor 1): (cell type enhanced, 305.0 nCPM)
- HMGB3 (high mobility group box 3): (cell type enhanced, 17.6 nCPM)
- PDGFRL (platelet derived growth factor receptor like): (cell type enhanced, 19.4 nCPM)
- TOX2 (TOX high mobility group box family member 2): (cell type enhanced, 212.3 nCPM)
- VSTM2A (V-set and transmembrane domain containing 2A): (cell type enhanced, 80.4 nCPM)
- DLX1 (distal-less homeobox 1): (cell type enhanced, 28.3 nCPM)
- ARL4C (ARF like GTPase 4C): (cell type enhanced, 266.9 nCPM)
- NKX6-3 (NK6 homeobox 3): (cell type enhanced, 3.0 nCPM)
- CA8 (carbonic anhydrase 8 (inactive)): (cell type enhanced, 328.4 nCPM)
- DLX6 (distal-less homeobox 6): (group enriched, 19.2 nCPM)
- ANKRD55 (ankyrin repeat domain 55): (group enriched, 152.4 nCPM)
- GAD2 (glutamate decarboxylase 2): (group enriched, 772.9 nCPM)
- PRELID2 (PRELI domain containing 2): (cell type enhanced, 533.3 nCPM)
- CA1 (carbonic anhydrase 1): (cell type enhanced, 125.6 nCPM)
- GLT6D1 (glycosyltransferase 6 domain containing 1): (cell type enhanced, 1.1 nCPM)
- TMEM132D (transmembrane protein 132D): (cell type enhanced, 1349.3 nCPM)
- ADGRG6 (adhesion G protein-coupled receptor G6): (cell type enhanced, 70.4 nCPM)
- SERTM1 (serine rich and transmembrane domain containing 1): (cell type enhanced, 71.9 nCPM)
- ALK (ALK receptor tyrosine kinase): (cell type enhanced, 876.2 nCPM)
- SLCO5A1 (solute carrier organic anion transporter family member 5A1): (cell type enhanced, 208.6 nCPM)
- SLC27A6 (solute carrier family 27 member 6): (group enriched, 124.7 nCPM)
- NXPH2 (neurexophilin 2): (group enriched, 256.3 nCPM)
- FBN2 (fibrillin 2): (cell type enhanced, 117.3 nCPM)
- LYPD6 (LY6/PLAUR domain containing 6): (cell type enhanced, 133.3 nCPM)
- MYO16 (myosin XVI): (cell type enhanced, 1314.4 nCPM)
- C1QL2 (complement C1q like 2): (cell type enhanced, 18.6 nCPM)
- BTBD8 (BTB domain containing 8): (cell type enhanced, 476.2 nCPM)
- MYB (MYB proto-oncogene, transcription factor): (group enriched, 49.1 nCPM)
- ADAMTS5 (ADAM metallopeptidase with thrombospondin type 1 motif 5): (cell type enhanced, 43.7 nCPM)
- HTR7 (5-hydroxytryptamine receptor 7): (cell type enhanced, 134.7 nCPM)
- ARMS2 (age-related maculopathy susceptibility 2): (cell type enhanced, 2.5 nCPM)
- ZNF648 (zinc finger protein 648): (group enriched, 2.4 nCPM)
- FSTL5 (follistatin like 5): (cell type enhanced, 2260.9 nCPM)
- CRTAC1 (cartilage acidic protein 1): (cell type enhanced, 152.1 nCPM)
- ZNF385D (zinc finger protein 385D): (cell type enhanced, 3344.5 nCPM)
- VWC2 (von Willebrand factor C domain containing 2): (cell type enhanced, 634.7 nCPM)
- WNT16 (Wnt family member 16): (group enriched, 9.4 nCPM)
- LAMP5 (lysosome associated membrane protein 5): (cell type enhanced, 305.4 nCPM)
- DLX2 (distal-less homeobox 2): (cell type enhanced, 10.3 nCPM)
- SGCZ (sarcoglycan zeta): (cell type enhanced, 3789.2 nCPM)
- TCIM (transcriptional and immune response regulator): (cell type enhanced, 36.6 nCPM)
- ARX (aristaless related homeobox): (cell type enhanced, 91.1 nCPM)
- PDGFD (platelet derived growth factor D): (cell type enhanced, 461.1 nCPM)
- NPPC (natriuretic peptide C): (cell type enhanced, 97.8 nCPM)
- PTHLH (parathyroid hormone like hormone): (group enriched, 49.8 nCPM)
- GLT8D2 (glycosyltransferase 8 domain containing 2): (cell type enhanced, 86.0 nCPM)
- FREM2 (FRAS1 related extracellular matrix 2): (cell type enhanced, 73.5 nCPM)
- ADRA1D (adrenoceptor alpha 1D): (group enriched, 15.6 nCPM)
- CDCA7 (cell division cycle associated 7): (cell type enhanced, 37.4 nCPM)
- TAC1 (tachykinin precursor 1): (group enriched, 198.8 nCPM)
- FCRL4 (Fc receptor like 4): (cell type enhanced, 1.4 nCPM)
- SEMA6D (semaphorin 6D): (cell type enhanced, 1124.3 nCPM)
- NGF (nerve growth factor): (cell type enhanced, 56.6 nCPM)
- SP9 (Sp9 transcription factor): (cell type enhanced, 31.6 nCPM)
- OPN5 (opsin 5): (cell type enhanced, 9.0 nCPM)
- ANO1 (anoctamin 1): (cell type enhanced, 79.2 nCPM)
- NKX2-1 (NK2 homeobox 1): (group enriched, 1.3 nCPM)
- GRPR (gastrin releasing peptide receptor): (group enriched, 19.3 nCPM)
- NAT16 (N-acetyltransferase 16 (putative)): (cell type enhanced, 8.2 nCPM)
- TMEM255A (transmembrane protein 255A): (cell type enhanced, 105.4 nCPM)
- CA3 (carbonic anhydrase 3): (cell type enhanced, 230.4 nCPM)
- EGFL6 (EGF like domain multiple 6): (cell type enhanced, 26.3 nCPM)
- SPMIP7 (sperm microtubule inner protein 7): (cell type enhanced, 7.8 nCPM)
- SLC32A1 (solute carrier family 32 member 1): (group enriched, 54.1 nCPM)
- UNC5D (unc-5 netrin receptor D): (cell type enhanced, 4656.9 nCPM)
- PRRT4 (proline rich transmembrane protein 4): (cell type enhanced, 14.7 nCPM)
- NXPH1 (neurexophilin 1): (cell type enhanced, 2484.1 nCPM)
- C1QL1 (complement C1q like 1): (group enriched, 156.3 nCPM)
- CRH (corticotropin releasing hormone): (group enriched, 52.1 nCPM)
- SYTL5 (synaptotagmin like 5): (cell type enhanced, 152.0 nCPM)
- PTPRT (protein tyrosine phosphatase receptor type T): (cell type enhanced, 2036.9 nCPM)
- FGF13 (fibroblast growth factor 13): (cell type enhanced, 1825.8 nCPM)
- EYA4 (EYA transcriptional coactivator and phosphatase 4): (cell type enhanced, 676.6 nCPM)
- CHST9 (carbohydrate sulfotransferase 9): (cell type enhanced, 782.2 nCPM)
- PKP2 (plakophilin 2): (group enriched, 179.7 nCPM)
- WNT7A (Wnt family member 7A): (cell type enhanced, 18.9 nCPM)
- CALB1 (calbindin 1): (group enriched, 95.1 nCPM)
- NOS1 (nitric oxide synthase 1): (cell type enhanced, 205.1 nCPM)
- TAFA4 (TAFA chemokine like family member 4): (cell type enhanced, 125.9 nCPM)
- CHRDL1 (chordin like 1): (cell type enhanced, 123.8 nCPM)
- ZNF536 (zinc finger protein 536): (cell type enhanced, 1408.0 nCPM)
- IBSP (integrin binding sialoprotein): (cell type enriched, 7.3 nCPM)
- SCUBE3 (signal peptide, CUB domain and EGF like domain containing 3): (cell type enhanced, 30.8 nCPM)
- ZPBP (zona pellucida binding protein): (cell type enhanced, 55.5 nCPM)
- GJD2 (gap junction protein delta 2): (cell type enhanced, 12.8 nCPM)
- GNG4 (G protein subunit gamma 4): (cell type enhanced, 178.7 nCPM)
- IL12A (interleukin 12A): (cell type enhanced, 3.4 nCPM)
- HCRTR2 (hypocretin receptor 2): (cell type enhanced, 186.6 nCPM)
- CRACD (capping protein inhibiting regulator of actin dynamics): (cell type enhanced, 862.4 nCPM)
- MTUS2 (microtubule associated scaffold protein 2): (cell type enhanced, 1736.6 nCPM)
- FRMPD1 (FERM and PDZ domain containing 1): (cell type enhanced, 67.1 nCPM)
- CRABP1 (cellular retinoic acid binding protein 1): (cell type enhanced, 21.6 nCPM)
- THSD7A (thrombospondin type 1 domain containing 7A): (cell type enhanced, 1126.7 nCPM)
- NKX2-8 (NK2 homeobox 8): (group enriched, 4.6 nCPM)
- ERBB4 (erb-b2 receptor tyrosine kinase 4): (cell type enhanced, 11575.6 nCPM)
- HAPLN1 (hyaluronan and proteoglycan link protein 1): (cell type enhanced, 119.2 nCPM)
- AVPR1A (arginine vasopressin receptor 1A): (group enriched, 3.1 nCPM)
- TIPE3 (TNF alpha induced protein 8 like 3): (cell type enhanced, 44.4 nCPM)
- CCK (cholecystokinin): (cell type enhanced, 889.3 nCPM)
- MYRFL (myelin regulatory factor like): (cell type enhanced, 59.7 nCPM)
- LHX6 (LIM homeobox 6): (cell type enhanced, 151.5 nCPM)
- EXOC1L (exocyst complex component 1 like): (cell type enhanced, 9.7 nCPM)
- MAFB (MAF bZIP transcription factor B): (group enriched, 40.1 nCPM)
- ENSG00000285880: (cell type enhanced, 4.6 nCPM)
- FREM3 (FRAS1 related extracellular matrix 3): (cell type enhanced, 24.3 nCPM)
- IGF2BP3 (insulin like growth factor 2 mRNA binding protein 3): (cell type enhanced, 38.2 nCPM)
- LHX2 (LIM homeobox 2): (group enriched, 23.5 nCPM)
- SFRP1 (secreted frizzled related protein 1): (group enriched, 153.9 nCPM)
- DLX5 (distal-less homeobox 5): (cell type enhanced, 22.8 nCPM)
- GRIP1 (glutamate receptor interacting protein 1): (cell type enhanced, 4821.4 nCPM)
- ASPM (assembly factor for spindle microtubules): (cell type enhanced, 15.2 nCPM)
